microRNA set: FARP1
Species: Homo sapiens
Database: miEAA, NPInter mature

microRNAs (40):
- hsa-miR-324-3p
- hsa-miR-103a-2-5p
- hsa-miR-503-3p
- hsa-miR-6893-3p
- hsa-miR-362-5p
- hsa-miR-329-3p
- hsa-miR-519d-3p
- hsa-miR-216a-3p
- hsa-miR-9-5p
- hsa-miR-3666
- hsa-miR-296-3p
- hsa-miR-93-3p
- hsa-miR-506-3p
- hsa-miR-18b-5p
- hsa-miR-497-3p
- hsa-miR-19b-1-5p
- hsa-miR-339-5p
- hsa-miR-502-5p
- hsa-miR-217-5p
- hsa-miR-151a-3p
- hsa-miR-6866-3p
- hsa-miR-20b-3p
- hsa-miR-526b-3p
- hsa-miR-338-3p
- hsa-miR-424-5p
- hsa-miR-188-3p
- hsa-miR-106b-3p
- hsa-miR-130a-3p
- hsa-miR-370-3p
- hsa-miR-195-3p
- hsa-miR-301a-3p
- hsa-miR-16-1-3p
- hsa-miR-340-5p
- hsa-miR-106a-3p
- hsa-miR-500b-5p
- hsa-miR-4295
- hsa-miR-15b-5p
- hsa-miR-130b-3p
- hsa-miR-454-3p
- hsa-miR-301b-3p
